Organism: Mus musculus
Source: Alliance of Genome Resources disease annotations
Evidence codes: IEA electronic annotation

Associated genes (1):
- Tsfm (Ts translation elongation factor, mitochondrial): implicated via orthology, IEA based on TSFM (Hsa)

Disease: combined oxidative phosphorylation deficiency 3
A combined oxidative phosphorylation deficiency that has material basis in homozygous or compound heterozygous mutation in the TSFM gene on chromosome 12q14.1.
Identifier: DOID:0111486
Synonyms: concentric cardiomyopathy, hypotonia, and lactic acidosis; COXPD3; encephalomyopathy, respiratory failure, and lactic acidosis; fatal mitochondrial disease due to combined oxidative phosphorylation defect type 3; fatal mitochondrial disease due to COXPD3; TSFM-related condition
Parent terms: is a autosomal recessive disease; is a combined oxidative phosphorylation deficiency; is a lactic acidosis; is a mitochondrial myopathy; is a Muscle Hypotonia
